# decreased cytosolic calcium level

Organism: Schizosaccharomyces pombe
Source: PomBase single-locus phenotype annotations

A cell phenotype observed in the vegetative growth phase of the life cycle in which the amount of calcium ion measured in the cytosol is lower than normal.

Genes whose perturbation gives this phenotype (3):
- sid2 (serine/threonine protein kinase (NDR family) Sid2): sid2-250 (amino_acid_mutation, Not assayed or wild type, microscopy) PMID:36200871
- pkd2 (plasma membrane TRP-like calcium ion channel Pkd2): pkd2+ (wild_type, Knockdown, microscopy) PMID:36200871
- pmk1 (MAP kinase Pmk1): pmk1delta (deletion, reporter gene assay) PMID:21811607

Identifier: FYPO:0004441
Synonyms: decreased cytosolic calcium ion level; decreased cytosolic calcium ion level during vegetative growth; decreased level of calcium ions in cytosol; decreased levels of free cytosolic calcium; reduced cytosolic calcium level
Parent terms: is a decreased cellular calcium level; is a decreased level of substance in cytosol
